# Osteolysis

Organism: Homo sapiens
Source: Comparative Toxicogenomics Database

Marker or mechanism genes (6):
- ANTXR2 (ANTXR cell adhesion molecule 2): PMID 12973667
- IBSP (integrin binding sialoprotein): PMID 22407340
- PTHLH (parathyroid hormone like hormone): PMID 11054717
- SPP1 (secreted phosphoprotein 1): PMID 22407340
- TNF (tumor necrosis factor): PMID 15878362
- TNFSF11 (TNF superfamily member 11): PMID 18606716

Therapeutic target genes (1):
- TNFRSF11B (TNF receptor superfamily member 11b): PMID 12548581

Identifier: MESH:D010014
